Organism: Homo sapiens
Source: miEAA, NPInter mature

microRNAs (53):
hsa-miR-20a-3p, hsa-miR-20b-3p, hsa-miR-548g-3p, hsa-miR-3065-3p, hsa-miR-7-1-3p, hsa-miR-302c-3p, hsa-miR-548b-3p, hsa-miR-548d-3p, hsa-miR-1226-3p, hsa-miR-3074-3p, hsa-miR-3118, hsa-miR-548c-3p, hsa-miR-548w, hsa-miR-100-5p, hsa-miR-1910-5p, hsa-miR-17-3p, hsa-miR-141-3p, hsa-miR-1283, hsa-miR-106a-3p, hsa-miR-3143, hsa-miR-29b-1-5p, hsa-miR-548h-5p, hsa-miR-144-3p, hsa-miR-142-3p, hsa-miR-16-2-3p,
hsa-miR-548j-5p, hsa-miR-616-3p, hsa-miR-889-3p, hsa-miR-634, hsa-miR-588, hsa-miR-548k, hsa-miR-524-3p, hsa-miR-548n, hsa-miR-33a-3p, hsa-miR-499a-3p, hsa-miR-582-3p, hsa-miR-338-3p, hsa-miR-548l, hsa-miR-373-3p, hsa-miR-559, hsa-miR-409-3p, hsa-miR-526b-3p, hsa-miR-548i, hsa-miR-513a-3p, hsa-miR-340-3p, hsa-miR-1911-3p, hsa-miR-501-3p, hsa-miR-134-5p, hsa-miR-520d-3p, hsa-miR-93-3p,
hsa-miR-195-3p, hsa-miR-7-2-3p, hsa-miR-548a-5p

microRNA set: MBIP
